Organism: Mus musculus
Source: miEAA, miRTarBase mature

microRNAs (17):
mmu-miR-709, mmu-miR-335-3p, mmu-miR-10b-5p, mmu-miR-669e-5p, mmu-miR-10a-5p, mmu-miR-876-5p, mmu-miR-339-5p, mmu-miR-363-5p, mmu-miR-431-5p, mmu-miR-505-3p, mmu-miR-1898, mmu-miR-421-3p, mmu-miR-706, mmu-miR-298-5p, mmu-miR-1264-3p, mmu-miR-694, mmu-miR-1199-5p

microRNA set: Mmachc
